Organism: Bos taurus
Source: Gene Ontology annotations
Aspect: cellular component
Evidence codes: IBA biological aspect of ancestor; IEA electronic annotation

Genes annotated directly (4):
- AFF1: part of, IEA
- AFF3: part of, IBA
- EAF1 (ELL associated factor 1): part of, IEA
- EAF2 (ELL associated factor 2): part of, IEA

Shown not to apply (1):
- AFF2: part of, IBA

GO term: super elongation complex
A transcription elongation factor complex that increases the overall rate of RNA polymerase II transcription elongation by suppressing transient polymerase pausing. At minimum, the complex contains a transcription factor of the ELL family, an EAF protein, and an AFF family protein or distant relative and most likely also P-TEFb and AF9 or ENL. The complex is conserved from yeast to humans. In Schizosaccharomyces pombe it contains Ell1, Eaf1, and Ebp1, but it is absent from S. cerevisiae.
Identifier: GO:0032783
Parent terms: is a transcription elongation factor complex
